GOT1L1 (Homo sapiens): relations recorded in MSigDB transcription factor motif sets

GOT1L1 has its expression controlled by HSF1; HSF2.